Organism: Danio rerio
Source: Alliance of Genome Resources disease annotations
Evidence codes: IEA electronic annotation

Associated genes (1):
- wdr4 (WD repeat domain 4): implicated via orthology, IEA based on WDR4 (Hsa)

Disease: microcephaly, growth deficiency, seizures, and brain malformations
A syndrome that is characterized by intrauterine growth retardation, postnatal growth deficiency with severe microcephaly, and poor or absent psychomotor development, and that has material basis in homozygous mutation in the WDR4 gene on chromosome 21q22.
Identifier: DOID:0081051
Synonyms: MIGSB
Parent terms: is a microcephaly; is a epilepsy; is a syndrome; is a Growth Disorders; is a Nervous System Malformations
